Disease: Large beaked nose
Species: Homo sapiens
Database: DisGeNET, all sources
UMLS: C4025579
Class: Anatomical Abnormality

Score 0.1 to 0.3 (13):
ADAR ASPH ERCC2 LIG4 XRCC4 RNASEH2A POLR3A TREX1 CEP152 SAMHD1 IFIH1 RNASEH2B RNASEH2C
